microRNA set: CUUCCCU
Species: Gallus gallus
Database: miEAA, miRBase Seed family mature

microRNAs (2):
gga-miR-12294-5p, gga-miR-6597-3p
